# epidermal stem cell homeostasis (GO:0036334)

Organism: Mus musculus
Source: miEAA, GO Annotations indirect mature

microRNAs (9):
mmu-miR-292a-5p mmu-miR-3090-3p mmu-miR-10a-5p mmu-miR-290a-5p mmu-miR-17-5p mmu-miR-504-5p mmu-miR-10b-5p mmu-miR-1955-5p mmu-miR-339-5p
